fibroblast apoptotic process (GO:0044346)
Mus musculus, miEAA, GO Annotations indirect mature

microRNAs (30):
- mmu-miR-3082-5p
- mmu-miR-23a-3p
- mmu-miR-329-3p
- mmu-miR-466i-3p
- mmu-miR-342-3p
- mmu-miR-7b-5p
- mmu-miR-26a-5p
- mmu-miR-143-5p
- mmu-miR-706
- mmu-miR-665-3p
- mmu-miR-362-3p
- mmu-miR-466f-3p
- mmu-miR-23a-5p
- mmu-miR-24-3p
- mmu-miR-5135
- mmu-miR-139-5p
- mmu-miR-223-3p
- mmu-miR-466o-3p
- mmu-miR-181b-5p
- mmu-miR-27a-3p
- mmu-miR-155-5p
- mmu-miR-125b-5p
- mmu-miR-511-3p
- mmu-miR-503-5p
- mmu-miR-133a-3p
- mmu-miR-30e-5p
- mmu-miR-29b-3p
- mmu-miR-425-5p
- mmu-miR-466m-3p
- mmu-miR-377-3p
